NR1H4 (nuclear receptor subfamily 1 group H member 4)
Homo sapiens, UniBind robust binding sites

Method: ChIP-seq peaks with a well-placed motif match, within 1000 bases of a transcription start site; from most of the collection's experiments

Genes with a site, most supported first (314):
ENSG00000289914, MASP2, ENSG00000238173, SLC25A34, ENSG00000237938, KLHDC7A, NR0B2, PTP4A2, LOC128031832, STK40, NFYC, ENSG00000272145, SVBP, PTPRF, ENSG00000230953, CPT2, LOC101926907, ENSG00000290013, SPATA1, GNG5, ODF2L, ENSG00000224093, PROK1, ARNT, TAGLN2,
ENSG00000254706, SERPINC1, ENSG00000227240, ELF3, ENSG00000234678, AL592146.1, GOLT1A, FCAMR, LOC105372937, LINC02257, ENSG00000228525, AL161640.2, LINC01348, AL355303.2, ENSG00000289920, PHYH, ENSG00000290014, MAP3K8, ENSG00000289874, NRP1, AIFM2, SHTN1, AC023283.1, CYP2E1, AL161645.1,
DEAF1, EPS8L2, SMPD1, ENSG00000255400, TSG101, ENSG00000289499, F2, TAF6L, AP001160.2, PITPNM1, DHCR7, C2CD3, PPME1, ENSG00000250519, APOA5, LNC-RHL1, TIRAP, DCPS, SLC6A12, LOC105369595, MLF2, TMBIM6, SCN8A, AC025259.1, OR7E47P,
ATP5F1B, SLC35E3, ENSG00000258251, CHPT1, AC010205.1, WSB2, ENSG00000280138, AL160035.1, ENSG00000218198, SLC46A3, CPB2, LOC780529, AL158064.1, UBAC2, UBAC2-AS1, ANG, RNASE4, NDRG2, AL161668.4, MIR6717, AJUBA, NRL, DCAF11, ENSG00000257720, ENSG00000214900,
MLH3, BATF, FLVCR2, TTC7B, AC023906.3, LOC107983981, RNF111, SLC51B, AC026583.1, THAP10, LRRC49, RNU7-195P, ZNF710-AS1, U7, ENSG00000259579, MIR5587, CLDN9, ENSG00000228146, ENSG00000259899, ENSG00000263237, AC133552.5, AC109449.1, TBC1D10B, ZNF771, SEPHS2,
VKORC1, ENSG00000280160, AC009166.3, AC026461.3, RNU6-20P, TAT, MVD, SNAI3-AS1, AC005277.1, ENSG00000225442, SHMT1, B9D1, AC124066.1, VTN, ALDOC, SPAG5, ENSG00000227543, TCAP, ERBB2, AOC4P, G6PC1, BRCA1, NBR1, ENSG00000267002, ENSG00000267340,
HLF, NOTUM, PTPRM, LOC124904242, ENSG00000280380, ELP2, SLC39A6, ENSG00000288917, ENSG00000279488, PLIN3, C3, PNPLA6, C3P1, ICAM1, KEAP1, CYP4F2, LRRC25, ZNF30, ENSG00000270876, HPN, LGI4, PRODH2, TBC1D17, AKT1S1, ASPDH,
ETFB, SBK3, LINC01864, ZSCAN5A, ZSCAN5A-AS1, ITGB1BP1, CPSF3, APOB, AC012506.2, ITSN2, EIF2B4, SNX17, AC073283.1, TMEM17, LINC02579, ENSG00000237753, PAX8, LINC01818, LINC02478, ABCB11, IFT70A, NABP1, ENSG00000288900, ABI2, ENSG00000279322,
EDEM2, Z98752.1, ENSG00000226243, ZFP64, LINC00659, ZNF512B, ENSG00000288266, AP001610.3, AGPAT3, RN7SL843P, SLC25A18, UFD1-AS1, C22orf39, CRKL, PPIL2, TPST2, KREMEN1, TOM1, AL008635.1, APOL3, MPST, ENSG00000287236, GGA1, PLA2G6, MAFF,
ENSG00000228620, ENSG00000286144, LINC01639, MOV10L1, AL022328.1, SCO2, LOC124906209, LRRFIP2, ENSG00000290046, RTP3, GLYCTK, ITIH3, ITIH4, UROC1, TM4SF4, LOC102724289, CCNL1, MFSD1, AC080013.5, HRG, ENSG00000197099, TPRG1, ENSG00000234076, ENSG00000223117, PGCKA1,
PAICS, CXCL9, SH3D19, AADAT, LINC02363, AC084871.1, SELENOP, ENSG00000250678, ENSG00000283155, ENSG00000254333, PANK3, LINC01484, LINC01485, MGAT4B, ENSG00000230438, NQO2, NQO2-AS1, GFOD1, GPLD1, HDDC2, HBS1L, LOC124901405, TCP1, GPR146, ENSG00000236318,
ENSG00000286478, EPDR1, GCK, ASL, LOC105375423, EPHA1, EPHA1-AS1, ENSG00000233038, ENSG00000248538, RNA5SP256, INTS9, HMBOX1, CIBAR1, CIBAR1-DT, AP000424.2, OXR1, SYBU, ENSG00000248050, TOP1MT, GPT, LINC03041, LOC730098, AL162231.2, ENSG00000261215, GRHPR,
AL513165.1, RNA5SP285, ZFAND5, ENSG00000288865, SPIN1, AL133477.3, PRPF4, CDC26, RGS3, REXO4, SARDH, AL807752.5, PFKFB1, IL13RA1
